Organism: Homo sapiens
Source: Probes & Drugs

Targets (14):
- FFP: biochemical pActivity 4.25
- TP53 (tumor protein p53): biochemical pActivity 4.9
- RORC (RAR related orphan receptor C): biochemical pActivity 4.45
- KDM4E (lysine demethylase 4E): biochemical pActivity 4.55
- GAA (alpha glucosidase): biochemical pActivity 4.45
- HSD17B10 (hydroxysteroid 17-beta dehydrogenase 10): biochemical pActivity 5.2
- STAT1 (signal transducer and activator of transcription 1): cellular pActivity 5.48
- HPGD (15-hydroxyprostaglandin dehydrogenase): biochemical pActivity 4.45
- RAB9A (RAB9A, member RAS oncogene family): biochemical pActivity 5.25
- ALDH1A1 (aldehyde dehydrogenase 1 family member A1): biochemical pActivity 4.5
- NPC1 (NPC intracellular cholesterol transporter 1): biochemical pActivity 5.25
- KMT2A (lysine methyltransferase 2A): biochemical pActivity 4.4
- MEN1 (menin 1): biochemical pActivity 4.4
- SMN1 (survival of motor neuron 1, telomeric): biochemical pActivity 4.65

Compound: PD228565
